Organism: Mus musculus
Source: DoRothEA, low-confidence levels D and E
Confidence scale: A (highest, curated) to E (lowest, predicted from motifs or co-expression)

Confidence E, positive mode of regulation (469):
Zfp746, Wdtc1, Ankrd52, Zfp574, Bckdha, Dda1, Vps33b, Rnf4, Plekhm2, Usp24, Man2b1, Nono, Zfp78, Cul9, Zer1, Puf60, Khnyn, Ccdc85c, Phf12, Scamp4, Amfr, Vps33a, Zfp384, Zfp142, Pcnx3,
Tada2b, Mnt, Bcl9, Klhl36, Brpf1, Zfp592, Dhx30, Wdr91, Fzr1, H6pd, Snx17, Fbxo41, Hnrnpul2, Tbc1d10b, Wdr81, Lrch4, Vps39, Commd10, Casp2, Rai1, Ddx28, Smarcc2, Arid1a, Vps11, Mocs3,
Keap1, Uck1, Zfp764, Ergic2, Rnf123, Aph1a, Srcap, Ubr4, Dhx8, Rbm15b, Mapkbp1, Rnf216, Ap2a1, Pip4p1, Snrnp200, Dcaf7, Pi4kb, Clptm1, Micos10, Zbtb22, Supt6, Ces2c, Sppl3, Htt, Vmac,
Mphosph6, Tbc1d25, Phf23, Pex16, Mta3, Unkl, Lrp10, Szrd1, Psmd3, Ctdp1, Trim11, Sbk1, Rtf1, Ssh3, Mdc1, Znfx1, Naa40, Rere, Mrtfa, Zfp777, Rexo1, Kat5, Dnajc5, Rnf121, Prrc2a,
Dvl2, Dpf2, Xab2, Zxdc, Bap1, Pias3, Dhx38, Megf8, Polr2a, H1f7, Tgfbrap1, Add1, Pik3ip1, Dnajb12, Tnrc18, Exoc7, Suv39h1, Zfp629, Eapp, Bahd1, Tars2, Elac2, Tnpo2, Tspan14, 1700088E04Rik,
Gdap2, Ist1, Zfyve1, Pcif1, Zbtb45, Ces2a, Il17ra, Ccar2, Tmem126a, Nfrkb, Vps51, Patz1, Coq8b, Golgb1, Qrich1, Plxnb1, Glg1, Kmt2b, Cnppd1, Dnpep, Hsp90aa1, Kdm3b, Med26, Sec22c, Tfip11,
Atxn1l, Pskh1, Capn1, Pink1, Eif3j2, Rtcb, Gcc1, Pigs, Foxj2, D17H6S53E, Cic, Mroh1, Mau2, Bet1l, Sall2, Cmc2, Ces2b, Hcfc1, Lsm14b, Ifnlr1, Irf2bp1, Furin, Natd1, Dgcr8, Zfp865,
Cks2, Zfp628, Tecpr2, Nudcd3, Rpf2, Ambra1, Zmiz1, Sap130, Prpf6, Atp13a1, Sec16a, Dnaja1, Rnf26, Rab43, Prpf40b, Mms19, Sin3a, Madd, Gemin4, Trappc9, Bcl9l, Alkbh4, Nup214, Ric8a, Tcf25,
Zfp646, Mcm7, Ip6k1, Med25, Tom1, Gtf2f1, Zfp689, Tmem86a, Get4, Zfp512b, Tssk4, Kdm4b, Zfp553, Cherp, Gp1ba, Gtf3c1, Pheta2, Ddx54, Stim1, Dgcr2, AU040320, Drc5, Rpe, Gigyf1, Grina,
Rptor, Smcr8, Eftud2, Pex11b, Pygo2, Kmt2d, Zbtb39, Mbd6, Hps6, Tmem115, Zmynd8, Setd1b, Abhd4, Skor1, Zbtb40, Zc3h10, Exoc3, Wipi2, Gtf3c4, Sp2, Abhd12, Zfp287, Mcm3ap, Tmed4, Gpr107,
Dolk, Mtmr14, Bmf, Spsb3, Mrpl49, Mief2, Masp2, Ces2f, Baz2a, Hectd3, Med22, Zc3h7b, Agbl5, Rpusd2, Trim62, Cnih1, Asb1, Ints5, Dvl3, Zfpl1, Gtf3c2, Zfp362, Zbtb7b, Gbf1, Prcc,
Chd4, Tprg1l, Gid8, Fbxl18, Asb8, Ubn1, Zfp446, Ppil1, Dnm2, Zscan25, Wwp2, Vps52, Tab1, Med29, Fkbp3, Arhgef18, Stx16, Ssrp1, Hspd1, Ints13, Gucd1, Zzef1, Tmub2, Slc9a8, Tirap,
Fxr2, Usp27x, Prr12, Med24, Eif3j1, Kdm1a, Rab11fip5, Pex39, Usp22, Fastkd1, Trim26, Abr, Cdc42bpb, Sec24c, Gtpbp1, Git1, Ago1, Cog1, Tpr, Mecp2, Ldb1, Cd2bp2, Dbr1, Zfp740, Ddx24,
Zfp821, Prpf8, Smg6, Arfgap2, Ddb1, Man1b1, Taf6, Szt2, Bag6, Tigd5, Spen, N4bp1, Kctd11, Sgsh, Hnrnpul1, Thap7, Srsf3, Slc16a5, Dync1h1, Smarcd1, Brd3, Mkrn1, Nkiras2, Rae1, Ces2g,
Phf7, Btbd9, Tubgcp2, Ccdc71, Map3k3, Man2a2, Ehmt1, Peli3, Nop9, Maml3, Edc4, Tmem127, Ube2i, Slc44a2, Ces2e, Noc2l, Mif4gd, Mgrn1, Eprs1, Gpn2, Ranbp3, Rem2, Arhgef11, Atg2a, Atg4d,
Zfp282, Cox18, Cyren, Pts, Nploc4, Plekhm1, Rnf31, Chaf1b, Zdhhc24, Atg9a, Slc35b2, Hspa8, Ppp6r1, Rnf40, Arhgap1, Zfp764l1, Stk16, Hps1, Akap8, Spsb2, Usp19, Khsrp, Kbtbd4, Nme9, Ubxn1,
Taf6l, Rab1b, Ccdc120, Supt5, Crebbp, Ncor2, Nhsl3, Zfp213, Zfp324, Ppp5c, Mapk7, Ap5b1, Brd1, Tbcc, Kat7, Anapc2, Strip1, Aamp, Brf2, Zfp41, Retreg2, Ppp2r5d, Ubox5, Gpatch3, Dedd2,
Nfic, Prrc2b, Znhit2, Ahdc1, Gpank1, B3galt4, Mogs, Atxn7l3, Raver1, Trim13, Zdhhc1, Igfals, Zscan29, Tssk6, Lrrc41, Ep300, Xpc, Arhgap35, Zfp335, Zfp319, Pgap3, Unc93b1, Rhof, Scaf1, Aar2,
Ankrd11, Hmces, Ppp1r26, Numa1, Chd8, Zc3h4, Pitpna, Vps4a, Ncapd2, Kif13b, Lrrc47, Fbrs, Csnk1d, Ppp6r2, Wasf2, Srsf9, Vps18, Zfp408, Zswim8

Transcription factor: Zfp687 (zinc finger protein 687)
